Relations of Homo sapiens HLA-E in curated interaction databases, through Pathway Commons

HLA-E interacts with ABCA3 (BioGRID) [PMID 26186194]; ADAM21 (BioGRID) [PMID 33961781]; ARFGEF2 (BioGRID) [PMID 26186194]; ASPH (IntAct/BioGRID) [PMID 26186194, 28514442, 33961781]; ATF6 (IntAct/BioGRID) [PMID 26186194, 28514442]; ATF6B (IntAct/BioGRID) [PMID 26186194, 28514442, 33961781]; ATP23 (IntAct/BioGRID) [PMID 26186194, 28514442]; B2M (BIND/IntAct/DIP/BioGRID/HPRD) [PMID 9545232, 9605335, 9660937, 12411439, 15821084, 20483783]; BACE2 (IntAct/BioGRID) [PMID 26186194, 28514442, 33961781]; BRICD5 (BioGRID) [PMID 33961781]; BTNL2 (BioGRID) [PMID 33961781]; CALR (DIP/BioGRID/HPRD) [PMID 9427624, 9545232, 15383281]; CANX (HPRD) [PMID 9545232]; CFTR (IntAct/BioGRID) [PMID 26618866]; CLEC2B (BioGRID) [PMID 33961781]; CNNM1 (IntAct/BioGRID) [PMID 26186194, 28514442, 33961781]; CNPY3 (BioGRID) [PMID 36966971]; CNTNAP3 (IntAct/BioGRID) [PMID 26186194, 28514442, 33961781]; DNAJC16 (BioGRID) [PMID 33961781]; ECEL1 (IntAct/BioGRID) [PMID 26186194, 28514442, 33961781]; EDEM2 (BioGRID) [PMID 26186194]; EIF2AK3 (IntAct/BioGRID) [PMID 26186194, 28514442, 33961781]; ENTREP3 (BioGRID) [PMID 26186194]; EPHB4 (IntAct/BioGRID) [PMID 26186194, 28514442, 33961781]; F2RL1 (IntAct/BioGRID) [PMID 28298427].
HLA-E interacts with FCGRT (IntAct/BioGRID) [PMID 26186194, 28514442]; GALNT12 (IntAct/BioGRID) [PMID 26186194, 28514442, 33961781]; GAS6 (IntAct/BioGRID) [PMID 26186194, 28514442, 33961781]; HERC2 (BioGRID) [PMID 25476789]; HLA-A (IntAct/BioGRID) [PMID 26186194, 28514442]; HLA-B (IntAct/BioGRID) [PMID 26186194, 28514442, 33961781]; HLA-C (IntAct/BioGRID) [PMID 26186194, 28514442, 33961781]; HLA-DPB1 (BioGRID) [PMID 26186194]; HLA-DRB1 (BioGRID) [PMID 33961781]; HLA-DRB3 (BioGRID) [PMID 33961781]; HLA-F (IntAct/BioGRID/HPRD) [PMID 9545232, 20483783, 26186194, 28514442, 33961781]; HLA-G (IntAct/BioGRID/HPRD) [PMID 9545232, 18083576, 28514442, 33961781]; HLA-H (IntAct/BioGRID) [PMID 26186194, 28514442, 33961781]; ITGA6 (IntAct/BioGRID) [PMID 26186194, 28514442, 33961781]; KCNJ8 (BioGRID) [PMID 26186194]; KLRC1 (IntAct) [PMID 18083576]; KLRC2 (IntAct/HPRD) [PMID 9486650, 18083576]; KLRD1 (IntAct/BioGRID/HPRD) [PMID 9886400, 14734748, 18083576]; LRFN3 (BioGRID) [PMID 33961781]; LRIG1 (IntAct/BioGRID) [PMID 28514442, 33961781]; LRRC24 (IntAct/BioGRID) [PMID 28514442]; MADD (BioGRID) [PMID 26186194]; MAN2A2 (IntAct/BioGRID) [PMID 26186194, 28514442, 33961781]; METTL13 (IntAct/BioGRID) [PMID 26186194, 28514442, 33961781]; MGAT5 (IntAct/BioGRID) [PMID 26186194, 28514442, 33961781].
HLA-E interacts with MR1 (IntAct/BioGRID) [PMID 26186194, 28514442, 33961781]; NDST1 (BioGRID) [PMID 26186194, 33961781]; NDST2 (BioGRID) [PMID 26186194]; NEK4 (IntAct/BioGRID) [PMID 26186194, 28514442, 33961781]; PBXIP1 (IntAct/BioGRID) [PMID 26186194, 28514442, 33961781]; PDIA3 (HPRD) [PMID 9545232]; PHB1 (BioGRID) [PMID 27025967]; PLXNA3 (IntAct/BioGRID) [PMID 26186194, 28514442, 33961781]; PLXNB2 (BioGRID) [PMID 26186194]; PPP1R16A (IntAct/HPRD) [PMID 16169070]; PRF1 (BioGRID) [PMID 33961781]; PRG2 (BioGRID) [PMID 33961781]; PTCD2 (IntAct/BioGRID) [PMID 26186194, 28514442]; RIGI (BioGRID) [PMID 32513696]; ROR2 (BioGRID) [PMID 33961781]; RTL8C (IntAct/BioGRID) [PMID 26186194, 28514442]; SEMA6B (BioGRID) [PMID 33961781]; SFTPC (BioGRID) [PMID 33961781]; SORT1 (BioGRID) [PMID 33961781]; SURF1 (BioGRID) [PMID 33961781]; TAP1 (HPRD) [PMID 9103419]; TAP2 (DIP/BioGRID/HPRD) [PMID 9103419, 9427624]; TAPBP (HPRD) [PMID 9545232]; TCTN2 (IntAct/BioGRID) [PMID 26186194, 28514442, 33961781]; TGOLN2 (BioGRID) [PMID 35696571].
HLA-E interacts with TMEM106A (BioGRID) [PMID 33961781]; TMEM131 (BioGRID) [PMID 26186194]; TRAPPC2 (IntAct/BioGRID) [PMID 23414517]; TRAPPC2B (BioGRID) [PMID 23414517]; UGT1A7 (BioGRID) [PMID 33961781]; WDFY3 (IntAct/BioGRID) [PMID 26186194, 28514442, 33961781].